arachnoiditis
Homo sapiens, Harmonizome dataset DISEASES Text-mining Gene-Disease Association Evidence Scores

Set type: disease
Association: gene-disease associations from automated text-mining of biomedical literature
Measurement: association by text-mining

Genes (20):
- RICTOR (RPTOR independent companion of MTOR complex 2)
- ADA (adenosine deaminase)
- THEM5 (thioesterase superfamily member 5)
- TMTC1 (transmembrane O-mannosyltransferase targeting cadherins 1)
- MON1A (MON1 vesicular trafficking associated A)
- LSS (lanosterol synthase)
- MRI1 (methylthioribose-1-phosphate isomerase 1)
- TFG (trafficking from ER to golgi regulator)
- CRLF1 (cytokine receptor like factor 1)
- POMC (proopiomelanocortin)
- BMP6 (bone morphogenetic protein 6)
- SRCIN1 (SRC kinase signaling inhibitor 1)
- HSF4 (heat shock transcription factor 4)
- AQP4 (aquaporin 4)
- SERPINA4 (serpin family A member 4)
- PARP14 (poly(ADP-ribose) polymerase family member 14)
- PRRC2A (proline rich coiled-coil 2A)
- COL1A2 (collagen type I alpha 2 chain)
- NOTCH1 (notch receptor 1)
- ALB (albumin)
